Organism: Homo sapiens
Source: ChEA3 tissue library, innate immunity
Content: genes co-expressed with the factor in samples of this tissue

Co-expressed genes (300):
NOVA2, CDK5R1, EBF3, SLC17A6, NSG2, KCNQ2, PSD2, SYT13, NCAN, LMTK3, CRMP1, EBF2, REEP1, SIX2, SNAP91, RGMB, PCP4L1, SOBP, STMN2, NREP, RBFOX1, TMEM35A, EN1, APLP1, POU4F1,
TFAP2B, GNAO1, NYAP1, PRR36, BRSK2, MAP6, NUDT11, PKIA, FEZ1, FNBP1L, SBK1, SV2A, IRX2, GNG2, CALB2, TUB, DPYSL5, ATP1A3, DPYSL3, POU3F3, NMNAT2, ADGRB3, DPYSL4, KIF26B, ZIC1,
SLAIN1, RUNX1T1, NRXN1, RBFOX2, NDRG4, TRIM67, CTNND2, ST8SIA2, CASK, NAP1L3, NOL4, B4GAT1, MAPT, SOX4, STMN3, UBE2QL1, KIF3C, RGS8, NEUROD6, CLIP3, NRXN2, RCOR2, SEPTIN3, TUBB2B, INA,
AUTS2, RAB3A, CD24, TCAF1, CASTOR3P, ENO2, ZNF536, MTURN, ATCAY, CACNA2D1, ELAVL4, PPFIA2, SOX11, FGF11, CTNNA2, MAP9, EFNB3, PIP4K2B, DNER, DCX, RAB6B, ROBO2, KIF5C, POU3F2, SEMA6A,
SEZ6L, KIF21A, LHFPL4, NRG3, NOVA1, DLG2, DZIP1, FAM171A1, RAB3C, NTM, SERTAD4, CHL1, AGAP1, KLHDC8A, NAPB, MORN4, TMEM178B, TTC3, ASXL3, SCD5, ELAVL2, PDZD4, SYT4, KIAA1549, CNTN1,
JPH4, PJA1, USP22, STMN4, GPRASP2, NXPH4, SCHIP1, LMX1B, CCDC184, SRCIN1, SHC3, MCF2L, DPP10, GPM6A, PTPRD, KIAA0408, RP11-382A20.3, CADPS, CPE, GRIA1, ADCYAP1, TMEM132C, DLG3, ADCY1, GOLGA2P7,
LDB2, B3GALNT1, NPAS3, ANK2, SNAP25, MAP2, SCN3B, DIRAS3, PCDH10, PAK3, HTATSF1, APBA2, GRIA4, MAGED4B, FHOD3, MAPK10, GPM6B, KIF5A, CPLX2, DIRAS1, KLC1, PAK5, CXADR, ZNF853, PFN2,
TCEAL2, ZFTA, SALL2, GRIK5, MEX3A, PEG3, GOLGA2P10, HSDL1, L1CAM, DCLK2, MLLT11, GRIA3, NUDT10, MAST1, NCAM2, KIF3A, ARFGEF3, STOX2, EPHA7, MARCHF4, CBLN1, ADCY5, KIF1A, PODXL2, BSN,
GRIA2, PNMA2, GPRASP1, PGAP4, MAGI1, MYT1L, SPTBN2, PLPPR5, BNIP3, PALM, ABI2, DDAH1, PNMA8A, KIAA1549L, SNCAIP, PDZRN3, TUBB4A, PCDHGB6, IRX1, ZIC4, POU3F4, NLGN3, DACH1, CHD5, GPC2,
VANGL2, MARK1, CACHD1, PPP2R2B, OLFM1, SHROOM2, RFX4, GALNT8, IGDCC4, XKR7, NEO1, CADM4, ZIC2, FSTL5, NKAIN1, ZNF711, RCN2, FHL1, BEX1, SYT11, NFIB, GRIN2B, MPP2, GDPD2, TMTC4,
PAM, UNC13A, MN1, SULT4A1, PTPRN2, CACNG4, CNTN4, ARHGAP35, ZNF521, CDH2, ZNF532, ROBO1, DLG5, ARHGAP21, TENM2, DBN1, SORBS1, SLITRK1, ZNF423, DISP3, SMIM10L2A, PHF21B, FIBIN, APC2, GDAP1L1,
NGRN, ARHGEF25, CASD1, WNK2, ST6GAL2, B4GALNT4, DZIP3, NHLH2, UNC5D, NAP1L5, GPR161, THSD7A, DOK4, WNT7A, SLC35F1, TRIM9, CSRNP3, ADGRB2, LRRN1, BCL11B, IGSF3, FAM171B, RALGPS1, RP3-403A15.5, CBX1

Transcription factor: SKOR2 (SKI family transcriptional corepressor 2)
